Organism: Homo sapiens
Source: miEAA, NPInter precursor

microRNAs (1):
hsa-mir-30c-1

microRNA set: NONHSAG001566
